Pallor of optic disc
Homo sapiens, Enrichr library DisGeNET

Set type: genes associated with a disease
Resource: https://www.disgenet.org

Genes (62):
NDUFAF4 NMNAT1 ARHGEF18 NDUFAF2 PEX1 ATXN1 NDUFS1 NDUFS4 NDUFB3 HK1 FAM161A NDUFA11 PRPF4 NDUFAF3 ARL13B PDE6A NDUFS2 CYP27A1 NUBPL PDE6G LYRM7 ZNF408 NDUFA1 IDH3B NDUFS3
NDUFV1 MAK CNNM4 PRCD CERKL NDUFB9 ZNF513 HARS1 NDUFAF5 FOXRED1 LRAT MFN2 SNRNP200 IFT172 MVK BBS2 TRNT1 MERTK TUBGCP6 BEST1 TMEM126B TMEM126A AIPL1 KCNJ13 NR2F1
ABCA4 KLC2 HLA-A ITM2B NDUFV2 UBE3B TIMMDC1 NDUFAF1 ARL2BP RTN4IP1 TULP1 NDUFS6
